# negative regulation of astrocyte activation

Organism: Mus musculus
Source: Gene Ontology annotations
Aspect: biological process
Evidence codes: IDA direct assay; IGI genetic interaction; IMP mutant phenotype

Any process that decreases the frequency, rate or extent of astrocyte activation.

Genes annotated directly (3):
- Nr1d1 (nuclear receptor subfamily 1, group D, member 1): involved in, IMP PMID:30792350
- Trem2 (triggering receptor expressed on myeloid cells 2): involved in, IDA (occurs in striatum) PMID:29407460
- Ldlr (low density lipoprotein receptor): involved in, IGI with UniProtKB:P05067, UniProtKB:P49768 (occurs in cerebral cortex) PMID:20005821

Identifier: GO:0061889
Parent terms: is a negative regulation of astrocyte differentiation; is a negative regulation of cell activation; is a regulation of astrocyte activation; is a negative regulation of neuroinflammatory response
Regulates: negatively regulates astrocyte activation
